Organism: Homo sapiens
Source: DisGeNET, all sources
Class: Mental or Behavioral Dysfunction

Score below 0.1, mostly text-mined (11):
- GAD1 (glutamate decarboxylase 1)
- SLC6A3 (solute carrier family 6 member 3)
- APP (amyloid beta precursor protein)
- COMT (catechol-O-methyltransferase)
- DRD2 (dopamine receptor D2)
- GDNF (glial cell derived neurotrophic factor)
- PSEN1 (presenilin 1)
- SLC6A4 (solute carrier family 6 member 4)
- WASF2 (WASP family member 2)
- WASF3 (WASP family member 3)
- DDX53 (DEAD-box helicase 53)

Disease: anxiety generalized
UMLS: C0262376
